microRNA set: GO0015379 potassium:chloride symporter activity
Species: Homo sapiens
Database: miEAA, miRWalk GO mature

microRNAs (8):
hsa-let-7e-5p, hsa-miR-148b-3p, hsa-miR-155-5p, hsa-miR-25-3p, hsa-miR-30a-5p, hsa-miR-335-5p, hsa-miR-652-3p, hsa-miR-92a-3p
